# acetylcholine:proton antiporter activity

Organism: Sus scrofa
Source: Gene Ontology annotations
Aspect: molecular function
Evidence codes: IBA biological aspect of ancestor; IEA electronic annotation

Enables the transfer of a solute or solutes from one side of a membrane to the other according to the reaction: H+(out) + acetylcholine(in) = H+(in) + acetylcholine(out).

Genes annotated directly (1):
- SLC18A3 (solute carrier family 18 member A3): enables, IBA; IEA

Identifier: GO:0005278
Synonyms: acetylcholine:hydrogen antiporter activity
Parent terms: is a acetylcholine transmembrane transporter activity; is a proton transmembrane transporter activity; is a antiporter activity
